# NtcA-1 iModulon

Organism: Synechococcus elongatus PCC 7942
Source: iModulonDB, dataset elprecise300
Method: independent component analysis of an RNA expression compendium
Expression variance explained: 1.70%

Member genes:
- Synpcc7942_0442
- Synpcc7942_0836
- Synpcc7942_0837
- Synpcc7942_0838
- Synpcc7942_1034
- Synpcc7942_1235
- Synpcc7942_1236
- Synpcc7942_1237
- Synpcc7942_1238
- Synpcc7942_1239
- Synpcc7942_1240
- Synpcc7942_2104
- Synpcc7942_2105
- Synpcc7942_2106
- Synpcc7942_2107
- Synpcc7942_2156

Regulator: ntcA
Category: regulatory
Overlap with the known regulon: precision 75%, recall 67%
